Organism: Homo sapiens
Source: GenCC gene-disease validity submissions

Genes (1):
- LAMA3 (laminin subunit alpha 3): strong (autosomal recessive, PanelApp Australia) PMID:7633458 PMID:8530087

Disease: epidermolysis bullosa, junctional 2A, intermediate
Identifier: MONDO:0030746
